# head shaking

Organism: Mus musculus (genes given as human orthologs)
Source: Harmonizome dataset MPO Gene-Phenotype Associations
Set type: phenotype
Association: gene-phenotype associations from phenotyping studies of knockout mice
Measurement: association by various assays depending on phenotype

repetitive movement of the head in the horizontal plane (Mammalian Phenotype Ontology, MP_0002730)

Genes (20):
- FIGN (fidgetin, microtubule severing factor)
- JAG1 (jagged canonical Notch ligand 1)
- MYO6 (myosin VI)
- TMIE (transmembrane inner ear)
- ZEB1 (zinc finger E-box binding homeobox 1)
- PSAP (prosaposin)
- OTX1 (orthodenticle homeobox 1)
- POU3F4 (POU class 3 homeobox 4)
- ESPN (espin)
- LHFPL5 (LHFPL tetraspan subfamily member 5)
- CDH23 (cadherin related 23)
- MYO7A (myosin VIIA)
- SIX1 (SIX homeobox 1)
- ATF2 (activating transcription factor 2)
- USH1G (USH1 protein network component sans)
- CELSR1 (cadherin EGF LAG seven-pass G-type receptor 1)
- CACNG2 (calcium voltage-gated channel auxiliary subunit gamma 2)
- CHD7 (chromodomain helicase DNA binding protein 7)
- VANGL2 (VANGL planar cell polarity protein 2)
- TTPA (alpha tocopherol transfer protein)

Link: http://www.informatics.jax.org/searches/Phat.cgi?id=MP:0002730
